retinitis pigmentosa 31
Xenopus tropicalis, Alliance of Genome Resources disease annotations

A retinitis pigmentosa that has material basis in mutation in the TOPORS gene on chromosome 9p21.

Identifier: DOID:0110391
Synonyms: RP31; TOPORS-related condition; TOPORS-RELATED DISORDERS; TOPORS-related retinopathy
Parent terms: is a retinitis pigmentosa
Evidence codes: IEA electronic annotation

Associated genes (1):
- topors (topoisomerase I binding, arginine/serine-rich, E3 ubiquitin protein ligase): implicated via orthology, IEA based on TOPORS (Hsa)
